Organism: Homo sapiens
Source: Harmonizome dataset HMDB Metabolites of Enzymes
Set type: metabolite
Association: protein-metabolite associations by manual literature curation
Measurement: association by literature curation

Genes (34):
APOA5, P4HB, MOGAT1, SLC27A1, LIPF, PNLIP, CD36, CEL, MOGAT2, LPL, PNPLA4, APOA4, APOA1, MTTP, CETP, PNLIPRP2, PNLIPRP1, PLB1, CPT2, APOB, CPT1B, LIPA, CPT1A, APOC3, CES1,
MGLL, PNPLA3, DGAT1, DGAT2, LIPC, APOE, MOGAT3, LIPE, LIPG

Gene list: TG(20:3n6/14:0/20:3n6)
Link: http://www.hmdb.ca/metabolites/HMDB53653
